Organism: Homo sapiens
Source: Rat Genome Database disease ontology annotations
Evidence codes: IAGP association of genotype and phenotype

Genes annotated directly (1):
- NEDD4L (NEDD4 like E3 ubiquitin protein ligase): IAGP from ClinVar; IAGP from OMIM; IAGP from ClinVar PMID:25741868; 1 more

Disease: periventricular nodular heterotopia 7
A periventricular nodular heterotopia characterized by abnormal neuronal migration during brain development resulting in delayed psychomotor development and intellectual disability; some patients develop seizures that has material basis in heterozygous mutation in the NEDD4L gene on chromosome 18q21.
Identifier: DOID:0061270
Synonyms: NEDD4L-RELATED CONDITION; periventricular nodular heterotopia with syndactyly, cleft palate and developmental delay; PVNH7
Parent terms: is a periventricular nodular heterotopia; is a autosomal dominant disease; is a syndactyly; is a cleft palate; is a Developmental Disabilities
